Disease: Van der Woude syndrome
Species: Xenopus laevis
Database: Alliance of Genome Resources disease annotations
Description: A syndrome characterized by the combination of lower lip pits, cleft lip with or without cleft palate and cleft palate alone.
Identifier: DOID:0060239
Synonyms: Cleft lip and-or palate with mucous cysts of lower lip; Lip pit syndrome; LPS; PIT; VDWS
Parent terms: is a syndrome; is a cleft palate; is a Cysts; is a Multiple Abnormalities; is a cleft lip
Evidence codes: IEA electronic annotation

Associated genes (5):
- grhl3.L (grainyhead like transcription factor 3 L homeolog): implicated via orthology, IEA based on GRHL3 (Hsa)
- grhl3.S (grainyhead like transcription factor 3 S homeolog): implicated via orthology, IEA based on GRHL3 (Hsa)
- irf6.2.L (interferon regulatory factor 6, gene 2 L homeolog): implicated via orthology, IEA based on IRF6 (Hsa)
- irf6.2.S (interferon regulatory factor 6, gene 2 S homeolog): implicated via orthology, IEA based on IRF6 (Hsa)
- irf6.S (interferon regulatory factor 6 S homeolog): implicated via orthology, IEA based on IRF6 (Hsa)
